Structure: pituitary gland (part 4 of 5)
Species: Mus musculus
Database: Alliance of Genome Resources curated wild-type expression
Identifier: EMAPA:35998
Parent terms: is a endocrine gland; part of diencephalon
Child terms with annotated genes: adenohypophysis (369); neurohypophysis (135)
Aspect: anatomical structure

Genes expressed here, continued:
- Zfp60: (TS28, knock-in reporter) PMID:24194600
- Zfp516: (TS22, RNA in situ) PMID:14681479; (TS23, RNA in situ) PMID:21267068
- Rps4x: (TS28, RT-PCR)
- Dnase1l2: (TS28, knock-in reporter) PMID:24194600
- Nfe2l2: (TS22, RNA in situ) PMID:14681479
- Fyn: (TS22, RNA in situ) PMID:14681479
- R3hdm1 (R3H domain containing 1): (TS28, knock-in reporter) PMID:24194600
- Sost: (TS20, RT-PCR) PMID:18351662; (TS22, RT-PCR) PMID:18351662
- Panx2: (TS28, knock-in reporter) PMID:24194600
- Zmiz2: (TS28, knock-in reporter) PMID:24194600
- Tmem50b (transmembrane protein 50B): (TS22, RNA in situ) PMID:14681479
- Hmga1: (TS28, knock-in reporter) PMID:24194600; (TS23, RNA in situ) PMID:21267068; 1 more
- Rcn3: (TS28, knock-in reporter) PMID:24194600
- Smurf1 (SMAD specific E3 ubiquitin protein ligase 1): (TS28, knock-in reporter) PMID:24194600
- Otx2: (TS20, RT-PCR) PMID:19121383; (TS22, RT-PCR) PMID:19121383; 2 more
- Ska2 (spindle and kinetochore associated complex subunit 2): (TS28, knock-in reporter) PMID:24194600
- Fbxo30: (TS28, knock-in reporter) PMID:24194600
- Lpar1: (TS28, knock-in reporter) PMID:24194600; (TS28, RT-PCR)
- Fbxl21 (F-box and leucine-rich repeat protein 21): (TS28, knock-in reporter) PMID:24194600
- Pdia3: (TS28, RT-PCR)
- Tmed10 (transmembrane p24 trafficking protein 10): (TS28, knock-in reporter) PMID:24194600
- Rtn4r: (TS28, knock-in reporter) PMID:24194600
- Rps6ka2: (TS22, RNA in situ) PMID:14681479
- Acta1: (TS28, RT-PCR)
- Eif1b: (TS28, knock-in reporter) PMID:24194600
- Trpc5: (TS28, knock-in reporter) PMID:24194600
- Leprotl1: (TS28, knock-in reporter) PMID:24194600
- Tppp: (TS28, knock-in reporter) PMID:24194600
- Fxr2 (FMR1 autosomal homolog 2): (TS28, knock-in reporter) PMID:24194600
- Elovl2: (TS22, RNA in situ) PMID:14681479
- Grid1: (TS28, RT-PCR)
- Pdcd1lg2: (TS22, immunohistochemistry) PMID:23090063
- Top2a: (TS22, RNA in situ) PMID:14681479
- Fubp3: (TS22, RNA in situ) PMID:14681479
- Sox1: (TS28, RT-PCR)
- Arhgap11a (Rho GTPase activating protein 11A): (TS22, RNA in situ) PMID:14681479
- Hgd: (TS22, RNA in situ) PMID:14681479
- Fgfbp1: (TS24, immunohistochemistry) PMID:11819092; (TS22, immunohistochemistry) PMID:11819092
- Tle3: (TS22, RNA in situ) PMID:14681479; (TS22, immunohistochemistry) PMID:15037319
- Chd8: (TS20, RNA in situ) PMID:30277262
- Osbpl6: (TS23, RNA in situ) PMID:21267068
- Sqle: (TS28, RT-PCR)
- Prkar1b: (TS28, RT-PCR)
- Zeb2: (TS22, RT-PCR) PMID:19121383; (TS26, RT-PCR) PMID:19121383; 2 more
- Ppard: (TS28, RT-PCR)
- Slitrk1: (TS28, knock-in reporter) PMID:24194600
- Atp6v0b: (TS22, RNA in situ) PMID:14681479
- Nfatc3: (TS28, knock-in reporter) PMID:24194600
- Whamm: (TS28, knock-in reporter) PMID:24194600
- Syne4: (TS23, RNA in situ) PMID:21267068
- Ift43: (TS28, knock-in reporter) PMID:24194600
- Inppl1: (TS22, RNA in situ) PMID:14681479
- Mtmr3: (TS28, knock-in reporter) PMID:24194600
- Galnt3: (TS22, RNA in situ) PMID:14681479
- Nme7 (NME/NM23 family member 7): (TS22, RNA in situ) PMID:14681479
- Slc35e2: (TS28, knock-in reporter) PMID:24194600
- Oaz1: (TS28, RT-PCR)
- Fgfr2 (fibroblast growth factor receptor 2): (TS22, RNA in situ) PMID:14681479; (TS22, RNA in situ) PMID:7655084; 2 more
- Thrb (thyroid hormone receptor beta): (TS28, western) PMID:36631163; (TS28, RT-PCR) PMID:12407160
- Rcc2: (TS28, knock-in reporter) PMID:24194600
- Il2rg: (TS28, RT-PCR)
- Slc35b4: (TS28, knock-in reporter) PMID:24194600
- Elmod1: (TS28, knock-in reporter) PMID:24194600
- Aldh1a2 (aldehyde dehydrogenase family 1, subfamily A2): (TS21, RNA in situ) PMID:9106168; (TS22, RNA in situ) PMID:14681479
- Zfand5: (TS22, RNA in situ) PMID:14681479
- Rnaset2b: (TS28, knock-in reporter) PMID:24194600; (TS22, RNA in situ) PMID:14681479
- Ppm1a: (TS20, RNA in situ) PMID:12151101
- Ephx2: (TS22, RNA in situ) PMID:14681479
- Gmppb: (TS22, RNA in situ) PMID:14681479
- Syt1: (TS23, RNA in situ) PMID:21267068; (TS22, RNA in situ) PMID:14681479
- Adnp: (TS22, RT-PCR) PMID:19121383; (TS20, RT-PCR) PMID:19121383; 1 more
- Srebf1: (TS22, RNA in situ) PMID:14681479
- Flrt3 (fibronectin leucine rich transmembrane protein 3): (TS23, RNA in situ) PMID:21267068
- Dner (delta/notch-like EGF repeat containing): (TS28, knock-in reporter) PMID:24194600
- Bcl2l2: (TS28, RT-PCR)
- Bhlhe40: (TS28, knock-in reporter) PMID:24194600
- Gas5: (TS22, RNA in situ) PMID:14681479
- Pkn1: (TS28, knock-in reporter) PMID:24194600
- Gstt2: (TS28, RT-PCR)
- Foxj2: (TS22, RNA in situ) PMID:14681479
- Fgf10 (fibroblast growth factor 10): (TS22, RNA in situ) PMID:16123981; (TS22, RNA in situ) PMID:14681479; 1 more
- Magi3: (TS28, immunohistochemistry) PMID:15652357
- Vil1: (TS28, RT-PCR)
- Taf6: (TS28, knock-in reporter) PMID:24194600
- Plagl1 (pleiomorphic adenoma gene-like 1): (TS28, RT-PCR) PMID:10757814
- Mtnr1a: (TS28, RT-PCR)
- Ift74: (TS28, knock-in reporter) PMID:24194600
- Fabp3: (TS28, RT-PCR)
- Atp6v1g1: (TS22, RNA in situ) PMID:14681479
- Nup62: (TS28, knock-in reporter) PMID:24194600
- Spire2: (TS23, RNA in situ) PMID:21267068
- Atp1b2: (TS23, RNA in situ) PMID:21267068
- Cog3: (TS28, knock-in reporter) PMID:24194600
- Rab24: (TS28, knock-in reporter) PMID:24194600
- Srprb: (TS28, knock-in reporter) PMID:24194600
- Tmem181a: (TS28, knock-in reporter) PMID:24194600
- Pdpk1: (TS21, RNA in situ) PMID:12711546; (TS22, RNA in situ) PMID:12711546
- Nrsn1: (TS28, knock-in reporter) PMID:24194600
- Ndufa6: (TS22, RNA in situ) PMID:14681479
- Tpp1: (TS28, RT-PCR)
- Ece1: (TS23, RNA in situ) PMID:21267068; (TS28, northern) PMID:10811845
- Ppp1r9b (protein phosphatase 1, regulatory subunit 9B): (TS28, knock-in reporter) PMID:24194600
- Gnb1: (TS28, RT-PCR)
- Prdx1: (TS22, RNA in situ) PMID:14681479
- Rgs4: (TS28, RT-PCR)
- Prkn: (TS22, RNA in situ) PMID:14681479; (TS22, RNA in situ) PMID:17953485
- Slc6a11: (TS28, RT-PCR)
- Pofut2 (protein O-fucosyltransferase 2): (TS22, RNA in situ) PMID:14681479
- Pou3f1: (TS22, RNA in situ) PMID:14681479
- Ppox: (TS22, RNA in situ) PMID:14681479; (TS28, RT-PCR)
- Scaf4: (TS22, RNA in situ) PMID:14681479
- Kcnb1: (TS28, knock-in reporter) PMID:24194600
- Chgb (chromogranin B): (TS28, RT-PCR)
- Ddrgk1: (TS28, knock-in reporter) PMID:24194600
- Dusp16: (TS22, RNA in situ) PMID:14681479
- Nuf2 (NUF2, NDC80 kinetochore complex component): (TS22, RNA in situ) PMID:14681479
- Calb1 (calbindin 1): (TS22, RNA in situ) PMID:14681479; (TS22, RNA in situ) PMID:17953485; 1 more
- Aptx: (TS28, knock-in reporter) PMID:24194600
- St14: (TS28, RT-PCR) PMID:20152175
- Haus6: (TS22, RNA in situ) PMID:14681479
- Phtf1: (TS28, knock-in reporter) PMID:24194600
- Ccdc92: (TS28, knock-in reporter) PMID:24194600
- Map3k5: (TS22, RNA in situ) PMID:14681479
- Hmcn1: (TS28, RT-PCR) PMID:23090063
- Mapre1: (TS28, RT-PCR)
- Rnf10: (TS28, knock-in reporter) PMID:24194600
- Esrp2 (epithelial splicing regulatory protein 2): (TS23, RNA in situ) PMID:21267068
- Mns1: (TS28, RT-PCR)
- Slc9d1 (solute carrier family 9 member D1): (TS28, knock-in reporter) PMID:24194600
- Meg3: (TS28, northern) PMID:10950864
- Pcdh18: (TS28, knock-in reporter) PMID:24194600
- Pfkfb3: (TS22, RNA in situ) PMID:14681479
- Bbx: (TS23, RNA in situ) PMID:21267068
- Vax1: (TS22, RNA in situ) PMID:14681479
- Stc1: (TS28, northern) PMID:9794484
- Pard3: (TS28, knock-in reporter) PMID:24194600
- Tshb: (TS25, RNA in situ) PMID:8027530; (TS25, RT-PCR) PMID:17392792; 18 more
- Sesn1: (TS28, knock-in reporter) PMID:24194600
- Papss1: (TS22, RNA in situ) PMID:14681479
- Rnf11: (TS22, RNA in situ) PMID:14681479
- Gtf2e2: (TS23, RNA in situ) PMID:21267068
- Arrb2: (TS28, knock-in reporter) PMID:24194600
- Xrcc1: (TS28, RT-PCR)
- St6gal1 (beta galactoside alpha 2,6 sialyltransferase 1): (TS22, RNA in situ) PMID:14681479
- Tgif2: (TS22, RNA in situ) PMID:14681479
- Smad1: (TS22, RNA in situ) PMID:14681479
- Tmub2: (TS28, knock-in reporter) PMID:24194600
- Rab40c: (TS28, knock-in reporter) PMID:24194600
- Syn3: (TS28, knock-in reporter) PMID:24194600
- Rtl1: (TS28, RT-PCR) PMID:33484574
- Ccna2: (TS28, RT-PCR)
- Tulp3: (TS28, knock-in reporter) PMID:24194600
- Idh1: (TS22, RNA in situ) PMID:14681479
- Ift172: (TS28, knock-in reporter) PMID:24194600
- Aurkb: (TS28, RT-PCR)
- Calm1: (TS22, RNA in situ) PMID:14681479
- Elavl1: (TS28, knock-in reporter) PMID:24194600
- Dnttip1: (TS28, knock-in reporter) PMID:24194600
- Gins1: (TS22, RNA in situ) PMID:14681479
- Lrrn3: (TS23, RNA in situ) PMID:21267068
- Zdbf2: (TS28, RT-PCR) PMID:24589776; (TS23, RNA in situ) PMID:21267068
- Mirlet7b: (TS22, RT-PCR) PMID:22844247; (TS25, RT-PCR) PMID:22844247; 4 more
- Id1: (TS28, RT-PCR)
- Nbn: (TS28, RT-PCR) PMID:11161784
- Kcnk1: (TS28, RT-PCR) PMID:9559671
- Hmgn1: (TS22, RNA in situ) PMID:14681479
- Hspg2: (TS28, RT-PCR)
- Pard6a: (TS28, knock-in reporter) PMID:24194600
- Fadd: (TS28, RT-PCR)
- Pknox2: (TS23, RNA in situ) PMID:21267068
- Adgre5: (TS28, RT-PCR)
- Notch3: (TS22, RNA in situ) PMID:14681479; (TS20, RNA in situ) PMID:14732396; 2 more
- Ap2b1: (TS22, RNA in situ) PMID:14681479
- Ihh: (TS28, RT-PCR)
- Spin1: (TS28, knock-in reporter) PMID:24194600
- Nrg1: (TS23, RNA in situ) PMID:9342050; (TS26, RNA in situ) PMID:9342050
- Rilpl2: (TS28, knock-in reporter) PMID:24194600
- Trp53: (TS28, RT-PCR); (TS28, knock-in reporter) PMID:24194600
- Lrrk2: (TS20, RNA in situ) PMID:23675505
- Pdk1: (TS22, RNA in situ) PMID:14681479
- Axl: (TS28, RT-PCR)
- Tmem59: (TS23, RNA in situ) PMID:21267068
- Mea1 (male enhanced antigen 1): (TS28, RT-PCR)
- Asic4: (TS28, knock-in reporter) PMID:24194600
- Gcnt1: (TS22, RNA in situ) PMID:14681479
- Stox2: (TS28, knock-in reporter) PMID:24194600
- Rasa3: (TS28, knock-in reporter) PMID:24194600
- Dkk4: (TS22, RNA in situ) PMID:14681479; (TS23, RNA in situ) PMID:21267068
- Gdf15: (TS28, RT-PCR) PMID:10524241
- Pes1: (TS28, knock-in reporter) PMID:24194600
- Rbm22: (TS28, knock-in reporter) PMID:24194600
- Marchf3: (TS28, knock-in reporter) PMID:24194600
- Zfp609: (TS28, knock-in reporter) PMID:24194600
- Vps4a: (TS28, knock-in reporter) PMID:24194600
- Gria4: (TS28, RT-PCR)
- Man1a2: (TS22, RNA in situ) PMID:14681479
- Eno2: (TS22, RNA in situ) PMID:17626619; (TS22, RNA in situ) PMID:14681479; 1 more
- Etfbkmt: (TS28, knock-in reporter) PMID:24194600
- Adgrb2: (TS28, knock-in reporter) PMID:24194600
- Chd2: (TS22, RNA in situ) PMID:14681479
- Pde7a: (TS22, RNA in situ) PMID:14681479
- Izumo1r: (TS28, knock-in reporter) PMID:24194600
- Gfod1 (glucose-fructose oxidoreductase domain containing 1): (TS28, knock-in reporter) PMID:24194600
- Ubr2: (TS28, knock-in reporter) PMID:24194600
- Ndn: (TS22, RNA in situ) PMID:14681479
- Daam2: (TS28, knock-in reporter) PMID:24194600
- Erbb4: (TS23, RNA in situ) PMID:9342050; (TS26, RNA in situ) PMID:9342050
- Jam2 (junction adhesion molecule 2): (TS28, knock-in reporter) PMID:24194600
- Nfs1 (nitrogen fixation gene 1 (S. cerevisiae)): (TS22, RNA in situ) PMID:14681479
- Cybb: (TS28, RT-PCR)
- Anpep: (TS22, RNA in situ) PMID:14681479
- Wnt5a: (TS24, immunohistochemistry) PMID:18351662
- Epcam: (TS23, RNA in situ) PMID:21267068; (TS22, RNA in situ) PMID:14681479
- Idh3b: (TS22, RNA in situ) PMID:17626619
- Gpr183: (TS28, knock-in reporter) PMID:24194600
- Abhd8: (TS28, knock-in reporter) PMID:24194600
- Primpol: (TS28, knock-in reporter) PMID:24194600
- Calm3: (TS22, RNA in situ) PMID:14681479
- Foxi1: (TS22, RNA in situ) PMID:14681479
- St8sia4: (TS27, northern) PMID:9231707
- Zfp689: (TS28, knock-in reporter) PMID:24194600
- Mis18a: (TS22, RNA in situ) PMID:14681479
- Fst: (TS27, RT-PCR) PMID:16384867
- Tubb5: (TS28, RT-PCR)
- Bola1: (TS28, knock-in reporter) PMID:24194600
- Kyat1: (TS22, RNA in situ) PMID:14681479
- Stard10: (TS28, knock-in reporter) PMID:24194600
- Ywhah: (TS28, RT-PCR); (TS22, RNA in situ) PMID:14681479
- Abcg1: (TS28, RT-PCR); (TS22, RNA in situ) PMID:14681479; 1 more
- Fth1: (TS28, knock-in reporter) PMID:24194600
- Mirc31: (TS20, RT-PCR) PMID:22844247; (TS25, RT-PCR) PMID:22844247; 1 more
- Pcsk5: (TS28, RT-PCR) PMID:16354705
- Pcp4l1: (TS28, knock-in reporter) PMID:24194600
- Foxg1 (forkhead box G1): (TS25, RT-PCR) PMID:17392792
- Rrad: (TS28, knock-in reporter) PMID:24194600
- Tgfbr1: (TS28, RT-PCR); (TS20, immunohistochemistry) PMID:9879710; 3 more
- Ogt: (TS22, RNA in situ) PMID:14681479
- Esr1: (TS28, RT-PCR); (TS25, RT-PCR) PMID:18927214; 4 more
- Lhx4: (TS22, RNA in situ) PMID:14681479; (TS23, RNA in situ) PMID:9388186
- Stmn3: (TS22, RNA in situ) PMID:14681479
- Dmrta2: (TS22, RNA in situ) PMID:14681479; (TS20, RNA in situ) PMID:41630050
- Pecam1: (TS25, immunohistochemistry) PMID:24227653
- Lgmn: (TS23, RNA in situ) PMID:21267068
- Ret: (TS28, RT-PCR)
- Cgn: (TS28, knock-in reporter) PMID:24194600
- Shmt2: (TS23, RNA in situ) PMID:21267068
- Trp53inp1: (TS22, RNA in situ) PMID:14681479
- Atp5mk: (TS28, knock-in reporter) PMID:24194600
- Cox5a: (TS22, RNA in situ) PMID:14681479
- Src: (TS28, RT-PCR)
- Pcsk1: (TS22, RNA in situ) PMID:14681479
- Ap1g1: (TS28, knock-in reporter) PMID:24194600
- Adamts5: (TS28, RT-PCR)
- Irs1 (insulin receptor substrate 1): (TS28, RT-PCR)
- Pomc: (TS22, immunohistochemistry) PMID:18996108; (TS22, immunohistochemistry) PMID:18388149; 21 more
- Rufy3: (TS28, knock-in reporter) PMID:24194600
- Drd2: (TS28, RT-PCR); (TS22, RNA in situ) PMID:14681479
- Tmem97: (TS28, knock-in reporter) PMID:24194600
- Tpd52: (TS23, RNA in situ) PMID:21267068
- Slit2: (TS22, RNA in situ) PMID:14681479
- Cpt2: (TS22, RNA in situ) PMID:14681479
- Fasn: (TS22, RNA in situ) PMID:14681479
- Pkp4 (plakophilin 4): (TS28, knock-in reporter) PMID:24194600
- Cxadr (coxsackie virus and adenovirus receptor): (TS28, RT-PCR) PMID:21269662
- Cox6c: (TS22, RNA in situ) PMID:14681479
- Sfxn5: (TS28, knock-in reporter) PMID:24194600
- Ptgds: (TS22, RNA in situ) PMID:14681479
- Cerk: (TS22, RNA in situ) PMID:14681479
- Cr1l: (TS28, RT-PCR); (TS28, knock-in reporter) PMID:24194600
- Hey1: (TS23, RNA in situ) PMID:10403790; (TS23, RNA in situ) PMID:21267068; 1 more
- Hif1an: (TS28, western) PMID:20399150
- Eif2b4 (eukaryotic translation initiation factor 2B, subunit 4 delta): (TS28, knock-in reporter) PMID:24194600
- Plk2: (TS22, RNA in situ) PMID:14681479
- Gtf3c2: (TS22, RNA in situ) PMID:14681479
- Prkaca: (TS28, RT-PCR)
- Erbb3: (TS23, RNA in situ) PMID:9342050; (TS28, RT-PCR)
- Pkia: (TS22, RNA in situ) PMID:14681479
- Six1: (TS23, RNA in situ) PMID:21267068; (TS26, knock-in reporter) PMID:12834866
- F2rl1: (TS28, RT-PCR) PMID:20152175
- Tnf (tumor necrosis factor): (TS28, RT-PCR)
- Glul: (TS22, RNA in situ) PMID:14681479
- Dnajc30: (TS28, knock-in reporter) PMID:24194600
- Pfdn5: (TS28, knock-in reporter) PMID:24194600
- Prrx1: (TS22, RNA in situ) PMID:14681479
- Slc25a31: (TS23, RNA in situ) PMID:21267068
- Trim39: (TS28, knock-in reporter) PMID:24194600
- Vdac2: (TS22, RNA in situ) PMID:14681479
- Mmp17: (TS28, RT-PCR)
- Cops2: (TS22, RNA in situ) PMID:14681479
- Stil: (TS22, RNA in situ) PMID:14681479
- Pold3: (TS22, RNA in situ) PMID:14681479
- Ift88: (TS28, knock-in reporter) PMID:24194600
- Safb: (TS28, RT-PCR) PMID:15798188
- Cldn11: (TS28, RT-PCR) PMID:11161784
- Syt4: (TS22, RNA in situ) PMID:14681479
- Aco1: (TS22, RNA in situ) PMID:14681479; (TS22, RNA in situ) PMID:17626619
- Slc2a1: (TS28, RT-PCR)
- Wnt5b: (TS28, RT-PCR); (TS28, knock-in reporter) PMID:24194600
- Gpx1: (TS22, RNA in situ) PMID:14681479; (TS28, knock-in reporter) PMID:24194600
- Lin28b: (TS28, knock-in reporter) PMID:24194600
- Abcg2: (TS28, knock-in reporter) PMID:24194600
- Qpct: (TS23, RNA in situ) PMID:26447138
- Slc46a3: (TS28, knock-in reporter) PMID:24194600
- Slc35g1: (TS28, knock-in reporter) PMID:24194600
- Dlx6: (TS22, RNA in situ) PMID:14681479
- Tjp1: (TS28, RT-PCR)
- Tada1: (TS28, knock-in reporter) PMID:24194600
- Sdhaf1: (TS28, knock-in reporter) PMID:24194600
- Mxd1: (TS22, RNA in situ) PMID:14681479
- Urod: (TS22, RNA in situ) PMID:14681479
- Csnk2b: (TS23, RNA in situ) PMID:21267068
- Gtf2ird1: (TS23, RNA in situ) PMID:21267068; (TS21, knock-in reporter) PMID:17239664; 2 more
- Rundc3a: (TS28, knock-in reporter) PMID:24194600
- Prpf18: (TS28, knock-in reporter) PMID:24194600
- Ror2: (TS24, RNA in situ) PMID:14745966
- Fgf9: (TS22, RNA in situ) PMID:14681479; (TS28, knock-in reporter) PMID:24194600; 1 more
- Jak1: (TS28, RT-PCR)
- Csnk2a1: (TS22, RNA in situ) PMID:14681479; (TS22, RNA in situ) PMID:8184654; 3 more
- F8: (TS28, RT-PCR)
- Btbd18: (TS28, RT-PCR) PMID:28292424
- Ntm (neurotrimin): (TS22, RNA in situ) PMID:14681479
- Matcap2: (TS28, knock-in reporter) PMID:24194600
- Gucy1a1: (TS22, RNA in situ) PMID:14681479
- Pla2g4e: (TS22, RNA in situ) PMID:14681479
- Amd1: (TS22, RNA in situ) PMID:14681479
- Cdc14a: (TS22, RNA in situ) PMID:14681479; (TS28, knock-in reporter) PMID:24194600
- Dbr1 (debranching RNA lariats 1): (TS28, knock-in reporter) PMID:24194600
- Rab11fip5: (TS28, knock-in reporter) PMID:24194600
- Fos: (TS28, RT-PCR); (TS25, RT-PCR) PMID:17392792
- Hgf: (TS28, RT-PCR); (TS22, RNA in situ) PMID:14681479
- Hspb8: (TS22, RNA in situ) PMID:14681479
- Tent4a: (TS28, knock-in reporter) PMID:24194600
- Atf3 (activating transcription factor 3): (TS28, RT-PCR)
- Ahnak: (TS28, knock-in reporter) PMID:24194600
- Foxo1: (TS28, knock-in reporter) PMID:24194600; (TS24, knock-in reporter) PMID:21397048
- Pde4a: (TS22, RNA in situ) PMID:14681479
- Sox7: (TS28, RT-PCR)
- Tspan11: (TS28, knock-in reporter) PMID:24194600
- Bak1: (TS28, RT-PCR)
- Il34: (TS28, RT-PCR) PMID:20504948
- Cdk14: (TS22, RNA in situ) PMID:14681479
- Syt3: (TS22, RNA in situ) PMID:14681479
- Pigq: (TS22, RNA in situ) PMID:14681479; (TS28, knock-in reporter) PMID:24194600
- Pank3: (TS28, knock-in reporter) PMID:24194600
- Cpap: (TS23, RNA in situ) PMID:21267068
- Gys1 (glycogen synthase 1, muscle): (TS22, RNA in situ) PMID:14681479
- Zfp788: (TS22, RNA in situ) PMID:14681479
- Hmgb2: (TS23, RNA in situ) PMID:21267068
- Kdf1: (TS23, RNA in situ) PMID:21267068
- S1pr4 (sphingosine-1-phosphate receptor 4): (TS28, RT-PCR)
- Usp22: (TS28, knock-in reporter) PMID:24194600
- Thsd1: (TS28, knock-in reporter) PMID:24194600
- Six3: (TS26, RNA in situ) PMID:17084678; (TS22, RNA in situ) PMID:17084678; 4 more
- Pfkl: (TS23, RNA in situ) PMID:21267068; (TS22, RNA in situ) PMID:14681479; 1 more
- Sirt4: (TS28, knock-in reporter) PMID:24194600
- Ager: (TS28, RT-PCR)
- Srsf11: (TS28, knock-in reporter) PMID:24194600
- Lama1: (TS20, immunohistochemistry) PMID:9603432; (TS25, immunohistochemistry) PMID:9603432; 4 more
- Cdh13: (TS22, RNA in situ) PMID:14681479; (TS22, RNA in situ) PMID:17953485
- Ptgs1: (TS22, RNA in situ) PMID:14681479
- Rad21: (TS28, RT-PCR)
- Pln: (TS22, RNA in situ) PMID:14681479
- Smc2: (TS22, RNA in situ) PMID:14681479; (TS28, RT-PCR)
- Elof1: (TS28, knock-in reporter) PMID:24194600
- Drd5: (TS28, RT-PCR)
- Sema6c: (TS28, RT-PCR)
- Calm2: (TS22, RNA in situ) PMID:14681479
- Notch2: (TS20, immunohistochemistry) PMID:18037398; (TS21, RNA in situ) PMID:15882997; 1 more
- Gpr37: (TS28, RT-PCR)
- Bach1: (TS28, knock-in reporter) PMID:24194600; (TS22, RNA in situ) PMID:14681479
- Ap3s2: (TS28, knock-in reporter) PMID:24194600
- Mdk: (TS22, RNA in situ) PMID:14681479
- Lrrc8a: (TS28, knock-in reporter) PMID:24194600
- Llgl2: (TS28, knock-in reporter) PMID:24194600
- Mettl16: (TS28, knock-in reporter) PMID:24194600
- Fkbp5: (TS28, knock-in reporter) PMID:24194600; (TS28, RT-PCR)
- Dis3l2: (TS23, RNA in situ) PMID:21267068
- Spi1: (TS22, RNA in situ) PMID:14681479
- Kremen1: (TS22, RNA in situ) PMID:14681479; (TS23, RNA in situ) PMID:21267068
- Acadsb: (TS22, RNA in situ) PMID:14681479
- Pigm: (TS28, knock-in reporter) PMID:24194600
- Wnt11: (TS28, RT-PCR) PMID:18351662; (TS20, RT-PCR) PMID:18351662; 1 more
- Syne3 (spectrin repeat containing, nuclear envelope family member 3): (TS28, knock-in reporter) PMID:24194600
- Rgs2: (TS28, RT-PCR); (TS23, RNA in situ) PMID:21267068
- Rrp8: (TS28, knock-in reporter) PMID:24194600
- Fam114a2: (TS22, RNA in situ) PMID:14681479
- Cdk4: (TS22, RNA in situ) PMID:14681479
- Zfp395 (zinc finger protein 395): (TS28, knock-in reporter) PMID:24194600
- Id2: (TS24, RNA in situ) PMID:19121383; (TS20, RNA in situ) PMID:19121383; 2 more
- Nherf1: (TS23, RNA in situ) PMID:21267068
- Gh: (TS23, RNA in situ) PMID:8027530; (TS27, RNA in situ) PMID:8027530; 20 more
- Atp2a2: (TS28, knock-in reporter) PMID:24194600
- Tango2: (TS21, RNA in situ) PMID:8268909
- Fam161a: (TS28, knock-in reporter) PMID:24194600
- Il6st: (TS28, knock-in reporter) PMID:24194600
- Septin5: (TS28, knock-in reporter) PMID:24194600
- Dpm2: (TS28, knock-in reporter) PMID:24194600
- Cdk9: (TS28, knock-in reporter) PMID:24194600
- Clvs1: (TS28, knock-in reporter) PMID:24194600
- Chst15: (TS22, RNA in situ) PMID:14681479
- Cdc34: (TS28, knock-in reporter) PMID:24194600
- Prkacb (protein kinase, cAMP dependent, catalytic, beta): (TS28, RT-PCR)
- Hccs: (TS28, RT-PCR)
- Ano1: (TS22, RNA in situ) PMID:14681479; (TS20, RNA in situ) PMID:19059364
- Opn1sw: (TS28, RT-PCR)
- Pnpo (pyridoxine 5'-phosphate oxidase): (TS22, RNA in situ) PMID:14681479
- Scn9a (sodium channel, voltage-gated, type IX, alpha): (TS28, RT-PCR)
- Prkcsh: (TS28, knock-in reporter) PMID:24194600
- Trip13: (TS22, RNA in situ) PMID:14681479
- Braf: (TS28, RT-PCR)
- Fam20c: (TS28, knock-in reporter) PMID:24194600
- Gal: (TS28, RT-PCR)
- Myb: (TS23, RNA in situ) PMID:21267068; (TS22, RNA in situ) PMID:14681479
- Abca1 (ATP-binding cassette, sub-family A member 1): (TS28, knock-in reporter) PMID:24194600
- Fn1: (TS24, immunohistochemistry) PMID:8937746
- Cdca7: (TS22, RNA in situ) PMID:14681479
- Brca2: (TS28, RT-PCR)
- Ip6k1: (TS22, RNA in situ) PMID:14681479
- Bmp4: (TS22, RNA in situ) PMID:14681479
- Neurod4: (TS25, RT-PCR) PMID:17392792; (TS22, RNA in situ) PMID:14681479; 2 more
- Srsf6: (TS23, RNA in situ) PMID:21267068
- Slc39a7: (TS28, knock-in reporter) PMID:24194600
- Ints12: (TS28, knock-in reporter) PMID:24194600
- Sec63: (TS28, knock-in reporter) PMID:24194600
- Gadd45g: (TS22, RNA in situ) PMID:14681479
- Pkd1: (TS28, knock-in reporter) PMID:24194600
- Alg2: (TS28, knock-in reporter) PMID:24194600; (TS22, RNA in situ) PMID:14681479
- Sufu: (TS28, knock-in reporter) PMID:24194600
- Sod1: (TS24, RNA in situ) PMID:17786570; (TS22, RNA in situ) PMID:14681479
- Nr2c2 (nuclear receptor subfamily 2, group C, member 2): (TS28, RT-PCR); (TS28, knock-in reporter) PMID:24194600
- Marcksl1: (TS22, RNA in situ) PMID:14681479
- Sdha: (TS28, knock-in reporter) PMID:24194600; (TS22, RNA in situ) PMID:14681479; 1 more
- Eaf2: (TS22, RNA in situ) PMID:14517999
- Slc25a3: (TS28, knock-in reporter) PMID:24194600; (TS22, RNA in situ) PMID:14681479
- Dnajc28: (TS28, knock-in reporter) PMID:24194600
- Zfp334 (zinc finger protein 334): (TS28, knock-in reporter) PMID:24194600
- Psap: (TS22, RNA in situ) PMID:14681479; (TS28, RT-PCR)
- P3h4: (TS22, RNA in situ) PMID:14681479
- Tgfa: (TS28, immunohistochemistry) PMID:15652357; (TS28, RT-PCR)
- Btf3 (basic transcription factor 3): (TS22, RNA in situ) PMID:14681479
- Cnr1: (TS28, RT-PCR)
- Mme: (TS28, RT-PCR)
- Polr2h: (TS22, RNA in situ) PMID:14681479
- Gpx6 (glutathione peroxidase 6): (TS22, RNA in situ) PMID:14681479
- Bdkrb1: (TS28, RT-PCR)
- Ptpn23: (TS20, knock-in reporter) PMID:19378249
- Zhx3: (TS28, knock-in reporter) PMID:24194600
- Plcd3: (TS22, RNA in situ) PMID:14681479
- Wnt10b: (TS28, RT-PCR) PMID:18351662
- Btf3l4: (TS22, RNA in situ) PMID:14681479
- Zeb1: (TS28, RNA in situ) PMID:17392792; (TS25, RNA in situ) PMID:17392792
- Klk8: (TS20, RNA in situ) PMID:9487112; (TS22, RNA in situ) PMID:9487112
- Hemgn (hemogen): (TS28, knock-in reporter) PMID:24194600
- Tmem51 (transmembrane protein 51): (TS28, knock-in reporter) PMID:24194600
- Plcg1: (TS28, RT-PCR)
- Hsp90aa1: (TS20, immunohistochemistry) PMID:12136260
- Fgf12: (TS22, RNA in situ) PMID:14681479
- Ncam2: (TS22, RNA in situ) PMID:14681479
- Saraf: (TS23, RNA in situ) PMID:21267068
- Hbb-y: (TS28, RT-PCR) PMID:11161784
- Fdxacb1: (TS28, knock-in reporter) PMID:24194600
- Nefl: (TS28, RT-PCR)
- Atp6v1b2: (TS22, RNA in situ) PMID:14681479
- Copg1: (TS22, RNA in situ) PMID:14681479
- Hcrtr1: (TS28, RT-PCR)
- Golga4: (TS22, RNA in situ) PMID:14681479
- Meis2: (TS22, RNA in situ) PMID:14681479
- Fitm2: (TS28, knock-in reporter) PMID:24194600
- Kif15: (TS22, RNA in situ) PMID:14681479
- Marcks: (TS25, immunohistochemistry) PMID:12888215
- Irx1 (Iroquois homeobox 1): (TS28, knock-in reporter) PMID:24194600
- Parvb: (TS22, RNA in situ) PMID:14681479; (TS23, RNA in situ) PMID:21267068
- Esrp1: (TS20, RNA in situ) PMID:23233200
- Adipor1: (TS28, RT-PCR)
- Rps29: (TS28, RT-PCR)
- Tmem176a: (TS23, RNA in situ) PMID:21267068
- Cd81 (CD81 antigen): (TS22, RNA in situ) PMID:14681479
- Adcy4: (TS28, RT-PCR); (TS22, RNA in situ) PMID:14681479
- Cdc42: (TS28, RT-PCR); (TS28, knock-in reporter) PMID:24194600
- Phc1: (TS22, RNA in situ) PMID:14681479
- Drp2: (TS28, RT-PCR)
- Jun: (TS28, RT-PCR); (TS22, RNA in situ) PMID:14681479
- Bltp1: (TS28, knock-in reporter) PMID:24194600
- Acadm: (TS22, RNA in situ) PMID:14681479; (TS28, knock-in reporter) PMID:24194600
- Cdr1os: (TS28, RT-PCR) PMID:29887379
- Spint2 (serine protease inhibitor, Kunitz type 2): (TS23, RNA in situ) PMID:21267068; (TS28, RT-PCR) PMID:20152175
- Rax: (TS22, RNA in situ) PMID:14681479; (TS22, RNA in situ) PMID:17953485; 1 more
- Ccnt2: (TS28, knock-in reporter) PMID:24194600
- Arglu1: (TS28, RT-PCR) PMID:30698747
- Dtd1: (TS22, RNA in situ) PMID:14681479
